Organism: Saccharomyces cerevisiae S288C
Source: Gene Ontology annotations
Aspect: molecular function
Evidence codes: EXP inferred from experiment; IMP mutant phenotype

Genes annotated directly (1):
- SSC1 (Hsp70 family ATPase SSC1): enables, EXP PMID:11733493; IMP PMID:8654364

GO term: protein translocation chaperone activity
Binding to the exposed unfolded portion of a polypeptide as it emerges from a membrane translocation channel/pore to drive its unidirectional transport across a membrane. Iterative cycles of ATP-dependent binding/rebinding by the chaperone prevents back sliding and drive vectorial transport.
Identifier: GO:0140388
Parent terms: is a protein carrier activity; is a ATP-dependent activity
